Organism: Homo sapiens
Source: Harmonizome dataset GeneRIF Biological Term Annotations
Set type: biological term
Association: gene-biological term associations from literature-supported statements describing functions of genes
Measurement: association by literature curation

Genes (405):
ABCB1, ABCC1, ABCG2, ABL1, ADAM12, ADIPOQ, ADORA2A, ADRB2, AFAP1L2, AFP, AGT, AKT1, AKT2, ALDH2, ALOX15, AR, ARID1A, ARTN, AXL, BAD, BAX, BCL2, BCL2L1, BCL2L11, BCR,
BDNF, BIRC2, BIRC5, BMP2, BRAF, BRCA1, BSG, CAB39, CASP3, CATSPER1, CBL, CBLB, CCL2, CCL5, CCN1, CCND1, CCND2, CCR7, CD24, CD36, CD40, CD55, CD9, CDH1, CDH2,
CDKN1A, CDKN1B, CDX2, CEACAM1, CEBPA, CEBPG, CFLAR, CHKA, CHUK, CIB1, CKS1B, CLU, CREB1, CRLF2, CSNK1E, CSNK2A1, CTH, CTNNB1, CUX1, CXCL10, CXCL12, CXCL5, CXCL8, CXCR4, CYBB,
CYP2J2, CYP4Z1, CYP7B1, DAB2IP, DDB1, DDIT4, DEPTOR, DIXDC1, DNAJC3, DNMT3B, DRAM1, E2F1, EDN1, EGF, EGFR, EGR1, EIF2AK2, EIF4A1, EPO, ERBB2, ERBB3, ERBB4, ESR1, ESR2, F2RL1,
F3, FAM3A, FAS, FGF14, FGF2, FGFR2, FGFR3, FHIT, FLT1, FLT3, FOXM1, FOXO1, FOXO3, FUT3, FUT4, FUT6, FUT8, FXYD5, GAB1, GAPDH, GAS6, GDF15, GDF2, GHRL, GJA5,
GNRH2, GPER1, GPRC6A, GRB10, GRB2, GRM1, GSK3A, GSK3B, HBEGF, HDAC2, HEXIM1, HGF, HIF1A, HK2, HMGB1, HMOX1, HOXB7, HRAS, HSF1, HSP90AA1, HSPA5, HSPB1, HTR2C, HTRA2, ICAM1,
ID1, IDH1, IDO1, IER3, IFNA2, IFNL1, IGF1, IGF1R, IGFBP3, IL11, IL15, IL1B, IL31RA, IL4, IL6, IL6ST, IL7, ILK, INPP4B, INPP5D, INS, IRF3, IRGM, IRS1, ITGA2,
ITGA2B, ITGAV, ITGB1, ITGB3, ITLN1, JAK1, JAK2, JUN, KANK1, KAT5, KAT6B, KDR, KHDRBS1, KITLG, KL, KLF8, KLK3, KRAS, KRT8, LAMA1, LEP, LEPR, LIF, MADCAM1, MAP2K1,
MAP3K3, MAP3K5, MAPK1, MAPK14, MAPK3, MAPK8, MC1R, MCL1, MDM2, MIF, MIR1-1, MIR1-2, MIR122, MIR143, MIR145, MIR150, MIR155, MIR17HG, MIR21, MIR210, MIR22, MIR221, MIR26A1, MIR330, MIR33A,
MIR451A, MIR494, MIR99A, MMP13, MMP14, MMP2, MMP3, MMP7, MMP9, MPL, MSR1, MT1G, MTOR, MUC1, MUC15, MUC8, MX1, MYC, MYD88, MYOD1, NBN, NDRG2, NEU3, NFE2L2, NFKB1,
NFKBIA, NHERF1, NKX2-1, NOS3, NOTCH1, NOTCH2, NOTCH3, NQO1, NRG1, NRG4, NRP1, NTRK2, NUCLEOLIN, OAS1, P2RY2, PAK1, PAK4, PARG, PBXIP1, PDCD1, PDCD4, PDE4B, PDGFB, PDGFRB, PDPK1,
PELP1, PFKFB2, PGP, PHB1, PHLPP1, PIK3C3, PIK3CA, PIK3CB, PIK3CG, PIK3R1, PIK3R2, PINK1, PKHD1, PLA2G4A, PLAUR, PLK1, PPARD, PPARG, PPP1R1B, PRG4, PRKAB1, PRKCA, PRKCD, PRNP, PROC,
PROM1, PSAP, PTEN, PTGS2, PTK2, PTP4A3, PTPN11, PTPN6, PTRH2, PTTG1, PXN, RAB11A, RAC1, RACK1, RANBP3, RBP1, RELA, RETN, RHOA, RPS6KB1, RPSA, RUNX2, RXRA, S100B, SCN8A,
SELE, SEMA3D, SEMA3E, SERPINE1, SGK1, SH3GL2, SHC1, SHH, SKP2, SLC2A4, SLC30A5, SLC30A7, SLC9A3, SMAD2, SMAD3, SNAI1, SNAI2, SNCA, SOCS1, SOCS3, SOD1, SOS1, SP1, SPP1, SPRY2,
SQSTM1, SRC, SRPK1, ST3GAL5, ST6GAL1, ST8SIA4, STARD3, STAT3, STC1, STMN1, SULF2, SYK, TEK, TERT, TFF3, TGFB1, TGFB2, TGFBI, TGM2, THBS1, THRB, TLR2, TLR3, TLR4, TLR9,
TNF, TNFSF10, TNFSF13, TNS2, TP53, TRPM7, TSHR, TWIST1, TYMP, UBE3A, UCA1, VAV3, VCAM1, VCP, VEGFA, VEGFC, VIM, WASF1, WEE1, WNT16, WNT3A, XBP1, XIAP, XRCC1, YBX1,
YWHAB, YWHAG, ZIC1, ZNF217, ZNF395

Gene list: pi3kakt
